# MAP3K11 (mitogen-activated protein kinase kinase kinase 11)

Organism: Homo sapiens
Source: KEA3, Cheng.PPI library
Content: binding partners compiled by Cheng and colleagues

Interacting proteins (31):
- KIFAP3 (kinesin associated protein 3)
- DLG4 (discs large MAGUK scaffold protein 4)
- EPS8 (EGFR pathway substrate 8, signaling adaptor)
- KIF3A (kinesin family member 3A)
- MAP2K4 (mitogen-activated protein kinase kinase 4)
- CDC42 (cell division cycle 42)
- TRAF2 (TNF receptor associated factor 2)
- MAP4K1 (mitogen-activated protein kinase kinase kinase kinase 1)
- RAC1 (Rac family small GTPase 1)
- KIF17 (kinesin family member 17)
- AKT1 (AKT serine/threonine kinase 1)
- COPS5 (COP9 signalosome subunit 5)
- MAPK8IP3 (mitogen-activated protein kinase 8 interacting protein 3)
- CHUK (component of inhibitor of nuclear factor kappa B kinase complex)
- RHOG (ras homolog family member G)
- CLEC4G (C-type lectin domain family 4 member G)
- IKBKB (inhibitor of nuclear factor kappa B kinase subunit beta)
- MAP2K7 (mitogen-activated protein kinase kinase 7)
- MAPK8IP1 (mitogen-activated protein kinase 8 interacting protein 1)
- SIRT1 (sirtuin 1)
- MAP4K2 (mitogen-activated protein kinase kinase kinase kinase 2)
- SIRT2 (sirtuin 2)
- TRAF6 (TNF receptor associated factor 6)
- GSK3A (glycogen synthase kinase 3 alpha)
- NF2 (NF2, moesin-ezrin-radixin like (MERLIN) tumor suppressor)
- SH3RF1 (SH3 domain containing ring finger 1)
- PIN1 (peptidylprolyl cis/trans isomerase, NIMA-interacting 1)
- KIF3B (kinesin family member 3B)
- MAP3K12 (mitogen-activated protein kinase kinase kinase 12)
- TRIM5 (tripartite motif containing 5)
- MAPK8IP2 (mitogen-activated protein kinase 8 interacting protein 2)
